Disease: hypertrophic cardiomyopathy 1
Species: Saccharomyces cerevisiae S288C
Database: Alliance of Genome Resources disease annotations
Description: A familial hypertrophic cardiomyopathy that has material basis in heterozygous mutation in the MYH7 gene on chromosome 14q12.
Identifier: DOID:0110307
Synonyms: ASH; asymmetric septal hypertrophy; cardiomyopathy, familial hypertrophic 1; CARDIOMYOPATHY, HYPERTROPHIC, MIDVENTRICULAR, DIGENIC; CMH; CMH1
Parent terms: is a familial hypertrophic cardiomyopathy
Evidence codes: IEA electronic annotation

Associated genes (1):
- MYO1 (myosin 1): implicated via orthology, IEA based on MYH7 (Hsa), Myh6 (Mmu)
